GO term: proepicardium cell migration involved in pericardium morphogenesis
Species: Canis lupus familiaris
Database: Gene Ontology annotations
Description: The coordinated movement of a mesenchymal proepicardial cell to the surface of the developing heart.
Identifier: GO:0003345
Parent terms: is a cell migration involved in heart development; part of pericardium morphogenesis
Aspect: biological process
Evidence codes: IEA electronic annotation

Genes annotated directly (1):
- FLRT3 (fibronectin leucine rich transmembrane protein 3): involved in, IEA
